Phenotype: abnormal myotome morphology
Species: Mus musculus
Database: Mouse Genome Informatics, Mammalian Phenotype annotations of single-gene genotypes
Description: any structural anomaly of the mesoderm that is derived from the somite that is fated to become the musculature
Identifier: MP:0003939
Parent terms: is a abnormal muscle development
Child terms with annotated genes: absent myotome (3)

Genes whose perturbation gives this phenotype (4):
- Dmrt2 (doublesex and mab-3 related transcription factor 2): Dmrt2<tm1Rjo>/Dmrt2<tm1Rjo> PMID:16387292
- Myf6 (myogenic factor 6): Myf6<tm1Wb>/Myf6<tm1Wb> PMID:7588068
- Ripply2 (ripply transcriptional repressor 2): Ripply2<tm1.1Ysa>/Ripply2<tm1.1Ysa> PMID:17360776
- Pdgfra (platelet derived growth factor receptor, alpha polypeptide): Pdgfra<tm2Sor>/Pdgfra<tm2Sor> PMID:9226440; Pdgfra<tm1Sor>/Pdgfra<tm1Sor> PMID:9226440

Further genes annotated to more specific terms (3):
- Mecom (MDS1 and EVI1 complex locus)
- Myf5 (myogenic factor 5)
- Tcf15 (transcription factor 15)
